Organism: Homo sapiens
Source: GenCC gene-disease validity submissions

Genes (1):
- ADAMTSL1 (ADAMTS like 1): supportive (autosomal dominant, Orphanet) PMID:28722276

Disease: microcephaly-facial dysmorphism-ocular anomalies-multiple congenital anomalies syndrome
Identifier: MONDO:0035027
